# CDK14 (cyclin dependent kinase 14)

Organism: Homo sapiens
Source: KEA3, HIPPIE library
Content: binding partners from HIPPIE

Interacting proteins (28):
- LARP7 (La ribonucleoprotein 7, transcriptional regulator)
- GDE1 (glycerophosphodiester phosphodiesterase 1)
- HNRNPL (heterogeneous nuclear ribonucleoprotein L)
- DDX5 (DEAD-box helicase 5)
- FBXO7 (F-box protein 7)
- ELL3 (elongation factor for RNA polymerase II 3)
- CILK1 (ciliogenesis associated kinase 1)
- HSP90AB1 (heat shock protein 90 alpha family class B member 1)
- CCND3 (cyclin D3)
- HSP90AA1 (heat shock protein 90 alpha family class A member 1)
- TOP1 (DNA topoisomerase I)
- YWHAQ (tyrosine 3-monooxygenase/tryptophan 5-monooxygenase activation protein theta)
- CDK14 (cyclin dependent kinase 14)
- RB1 (RB transcriptional corepressor 1)
- FGR (FGR proto-oncogene, Src family tyrosine kinase)
- CAMK1 (calcium/calmodulin dependent protein kinase I)
- EGLN3 (egl-9 family hypoxia inducible factor 3)
- CCNY (cyclin Y)
- CDKN1A (cyclin dependent kinase inhibitor 1A)
- SEPTIN8 (septin 8)
- CDK17 (cyclin dependent kinase 17)
- RBM14 (RNA binding motif protein 14)
- IGHA2 (immunoglobulin heavy constant alpha 2 (A2m marker))
- YWHAB (tyrosine 3-monooxygenase/tryptophan 5-monooxygenase activation protein beta)
- CDK5 (cyclin dependent kinase 5)
- YWHAH (tyrosine 3-monooxygenase/tryptophan 5-monooxygenase activation protein eta)
- CDKL2 (cyclin dependent kinase like 2)
- HEXIM1 (HEXIM P-TEFb complex subunit 1)
